Organism: Caenorhabditis elegans
Source: Alliance of Genome Resources disease annotations
Evidence codes: IEA electronic annotation

Associated genes (1):
- C55A6.10 (Macro domain-containing protein;NARG2_C domain-containing protein): implicated via orthology, IEA based on FERRY3 (Hsa)

Disease: autosomal recessive intellectual developmental disorder 66
An autosomal recessive intellectual developmental disorder that is characterized by delayed speech development, neuropsychiatric symptoms, and relatively normal life span and that has material basis in homozygous mutation in the C12ORF4 gene on chromosome 12p13.
Identifier: DOID:0081227
Synonyms: INTELLECTUAL DISABILITY, AUTOSOMAL RECESSIVE 66; mental retardation, autosomal recessive 66; MRT66
Parent terms: is a autosomal recessive intellectual developmental disorder
